Organism: Homo sapiens
Source: DSigDB
Evidence: ChEMBL activity

Targets (10):
- KDM4E (lysine demethylase 4E): Potency 15848.9 nM; Potency 22387.2 nM
- HPGD (15-hydroxyprostaglandin dehydrogenase): Potency 28183.8 nM; Potency 25118.9 nM
- HSD17B10 (hydroxysteroid 17-beta dehydrogenase 10): Potency 3162.3 nM; Potency 7943.3 nM
- RECQL (RecQ like helicase): Potency 3981.1 nM; Potency 6309.6 nM
- KAT2A (lysine acetyltransferase 2A): Potency 7943.3 nM
- MAPK1 (mitogen-activated protein kinase 1): Potency 31622.8 nM; Potency 12589.3 nM
- ALOX15 (arachidonate 15-lipoxygenase): Potency 5011.9 nM
- KDM4A (lysine demethylase 4A): Potency 22387.2 nM
- MAPT (microtubule associated protein tau): Potency 14125.4 nM; Potency 5011.9 nM
- BRCA1 (BRCA1 DNA repair associated): Potency 39810.7 nM

Compound: PURPURIN
